Pneumocystosis
Homo sapiens, Enrichr library Rare Diseases GeneRIF ARCHS4 Predictions

Set type: genes associated with a disease
Resource: https://www.ncbi.nlm.nih.gov/gene/about-generif

Genes (200):
RNF19B DOCK2 HLA-B CD48 PPM1M PIM3 HELZ2 ICAM1 LILRB1 HLA-A ARHGAP30 CEBPB CYBA SRC RHOG GPR132 MAPKAPK2 EFHD2 EMILIN2 LILRB5 ADORA2A SPI1 RIN3 SLC15A3 VAV1
NOD2 GNAI2 SLAMF7 PLEK ARHGAP27 ADCY7 CH507-9B2.1 CTSZ TCIRG1 SIRPA PSAP LGALS9 PLAUR NINJ1 CD163 HLA-E FMNL1 PLEKHO2 FGR MSC SLC43A2 PIK3AP1 NFKB1 ACSL1 GPSM3
TRAF1 CD53 FCER1G MX2 IRF1 CD68 AMPD3 BCL3 APOL3 HLA-DRB1 CD4 STX11 RELB ARHGAP45 STAB1 NCKAP1L FCGRT RPS6KA1 IFI35 TNFAIP8 ARID5A ELF4 PARP12 STK40 FLVCR2
CD14 PFKFB3 ZC3H12A IRAK2 ARRB2 IRF7 STXBP2 IFI30 MAN2B1 RAPGEF1 RASSF5 TNFRSF14 ARAP1 IL4R SBNO2 IRF5 CD86 SOCS1 IFNGR2 NFKBIE IL1RN LAP3 GRN ADA2 VASP
CSK TRIM25 C1QA PTPN6 NPL TICAM1 GRAMD1A OAS2 CCR5 SLAMF1 NLRC5 MOB3C HCLS1 AP5B1 NCF1 SIGLEC9 GBP2 FURIN CXCL16 WAS MMP19 STAT6 SH3BP1 WIPF1 ISG20
GMIP TNFAIP2 OSCAR SOCS3 APOBR ADPRH LILRB3 IRF9 LYN CTSH ARPC1B ITGAM MAP2K3 PILRA LAPTM5 ADAM8 PLCB2 ARHGAP4 SQOR TYROBP LSP1 LITAF MGAT1 EHD1 KCNQ1
STAT5A CCR1 RHBDF2 C1QC ITGAX IL10RA THEMIS2 TOM1 CYTH1 LILRB2 CTSS PIK3R5 TNIP1 C3AR1 CORO1A SIGLEC1 FERMT3 TAP1 CSF1R RUNX3 GPR84 LCP2 NCF1C RAC2 ELL
SLC2A6 SIPA1 TLR2 TYMP PRKCD NFKB2 DHX58 HCK CYTH4 PPP1R18 LCP1 CD274 TNFRSF1B PARP10 OGFR MYO1G MYO9B TFEB ADGRE2 AOAH NCF2 PLEKHO1 C5AR1 LILRB4 UNC93B1
